NONHSAG030016
Homo sapiens, miEAA, NPInter mature

microRNAs (2):
hsa-miR-223-3p hsa-miR-27b-3p
